# ZNF532 (zinc finger protein 532)

Organism: Homo sapiens
Source: GTRD 20.06
Method: at least one ChIP-seq meta-cluster of the factor in the promoter, -1000 to +100 bp from the transcription start site

Bound genes (77):
AC007029.1, ACO2, ADAMTS7P3, AIMP1, AL109614.1, AL160408.5, AL357793.1, ALG2, AP001267.1, ATP5MG, BAG6, BLCAP, C19orf48P, CAMKMT, CDC40, CDCA7, CNPY3, CNPY4, COXFA4, CTBP2, DBT, DCTN1, DNAAF10, DTNB, DZANK1,
EGLN3, ENSG00000247699, ENSG00000261886, ENSG00000262633, ENSG00000266527, ENSG00000275294, ENSG00000279306, EPB41, FARSB, FGD3, GCLM, GOSR2, HOXB7, HSPA9, KANK1-AS1, LOC107985535, LOC124903031, MRPL44, NOX4, NSMF, NSUN2, NUP205, NUP85, OSTC, PES1,
PHF5A, PNO1, POLR3F, PREPL, PRKG2-AS1, RIOK2, RNF187, RPL17, RPL17-C18orf32, RPL21, RPL32, RPL32P3, SEC61B, SMC2, SNORD58A, SNORD58B, SNRPB, SRD5A1, SUDS3, TAF6, TBCK, TMEM91, TSNAX, TSNAX-DISC1, TSNAX-DT,
UPF2, WASF1
